Organism: Homo sapiens
Source: Harmonizome dataset PFOCR Pathway Figure Associations 2023
Set type: pathway

Genes (69):
ABL1, AR, ATM, ATR, BARD1, BLM, CASP3, CASP4, CCNA2, CD44, CDC25A, CDK2, CDKN1B, CHD3, CHEK2, CHUK, CSTF1, DLG4, DLL1, DNMT3A, E2F1, E4F1, EHMT2, ERCC5, ERCC6,
ESR1, FBXW7, GRIK1, GSK3B, HDAC1, HEY2, IGF1, IKBKE, JAG1, MAML1, MAPK8, MAST2, MCM8, MDM2, MLH1, MSH2, MSH6, MYC, NOTCH1, NOTCH2, NOTCH3, NUMB, PCNA, PRKDC, PTEN,
PTK2, RAF1, RB1, RBL1, RBL2, RFC1, RPA1, SKP2, SMARCA4, SOD2, TRAF2, UBE2I, VIM, WRN, XIAP, XPA, XRCC2, XRCC4, XRCC6

Set: PMC3091413__F4
Results of pathway prediction and network modeling showing interactions between genes containing SNPs associated with risk for breast cancer and genes involved in the Notch signaling and other biological pathways based on the Caucasian population (Pathway Figure Optical Character Recognition, )
Study: PMC3091413
Link: https://pfocr.wikipathways.org/figures/PMC3091413__F4.html
